TOV112D
Homo sapiens, Harmonizome dataset Achilles Cell Line Gene Essentiality Profiles

TOV-112D is a human epithelial cell line initiated in October of 1992 from a patient with early onset ovarian cancer. The patient was of French-Canadian descent with an unknown family history of ovarian cancer. (Experimental Factor Ontology, EFO_0005263)

Set type: cell line
Association: gene-cell line associations by sensitivity of cell line to gene knockdown
Measurement: relative cell proliferation

Increased fitness (165):
MCTP2, ATP6V0C, KIR3DL3, FGD4, RAB28, PREB, DPP3, RNF112, DDX24, UBL3, PRKAR1A, CCNB1IP1, ACTL6A, SMAD2, RASL11B, HNRNPL, POLE2, FOXA1, PAPOLG, MKX, CDKN1C, TNFAIP8L2-SCNM1, CAMK1G, REG1B, TCF19,
EIF2AK3, DHX37, KCNH7, ZNF100, PGAP1, AADAC, TOM1, CARM1, SLC16A6, CNTF, GIT2, KCNT2, TULP3, TMPRSS5, NES, CIB3, KIFC1, UBE2E3, ZCCHC3, WDR83, ERH, ALX3, SAP30L, RNF168, TSHZ1,
SUPT16H, POLN, ZNF322, ZNF449, TPR, GREB1, H2BC14, SLC12A5, PRDX6, KITLG, VPS28, LPAR3, STX19, ABCB9, CXCR3, AP2M1, MAP3K14, SUOX, HCAR1, DOCK2, BMP5, RAP1GDS1, IGSF8, IMMP1L, CDC5L,
AGAP3, CDC34, CALML5, LMBR1, PFAS, DNAJC12, FGF8, ALG6, ANK2, UBE2D3, TFRC, ZNF250, ANAPC5, RECQL4, CELF2, SERPINA4, LILRA4, LEPROT, RGS9, PPT2-EGFL8, PZP, U2AF1L4, ABHD2, ZNF25, ATP1A2,
CDH7, BPGM, PAQR8, G3BP1, DLX1, TLR5, INSR, CHDH, UROD, RAB11FIP4, PSMD1, DEPP1, SLC16A4, TNPO1, PSMC2, CD151, RBM8A, FBXO5, XPNPEP3, SCN1B, ZNF107, TSN, TBC1D9B, ZFP91-CNTF, CDX4,
GDF11, IFNA6, DPP9, ULK2, ZNF195, POLL, ING2, RHPN2, BRIP1, ZNF254, ZBTB45, H3C7, ELF1, POU2F2, PLCB2, ATF4, KRT19, ARF4, MDFI, MAPK14, KLRC3, PSMF1, ZNF211, EBAG9, JMJD6,
CCNK, TRAIP, TRPM4, NUCB1, ISX, IGFBP6, UBC, WNK3, RBM19, GNA14, GSK3B, ADAM17, ZNF566, KIR3DS1, ADNP

Decreased fitness (136):
- CYB5A (cytochrome b5 type A)
- AANAT (aralkylamine N-acetyltransferase)
- CLEC7A (C-type lectin domain containing 7A)
- BAZ1B (bromodomain adjacent to zinc finger domain 1B)
- COQ8A (coenzyme Q8A)
- VPS13B (vacuolar protein sorting 13 homolog B)
- MGAT1 (alpha-1,3-mannosyl-glycoprotein 2-beta-N-acetylglucosaminyltransferase)
- B3GAT3 (beta-1,3-glucuronyltransferase 3)
- IRF2BP1 (interferon regulatory factor 2 binding protein 1)
- NOTCH1 (notch receptor 1)
- PRKN (parkin RBR E3 ubiquitin protein ligase)
- LYZL1 (lysozyme like 1)
- C8A (complement C8 alpha chain)
- PYROXD1 (pyridine nucleotide-disulphide oxidoreductase domain 1)
- GTSE1 (G2 and S-phase expressed 1)
- KISS1 (KiSS-1 metastasis suppressor)
- KLRA1P (killer cell lectin like receptor A1, pseudogene)
- BCAS2 (BCAS2 pre-mRNA processing factor)
- BPTF (bromodomain PHD finger transcription factor)
- KCNE2 (potassium voltage-gated channel subfamily E regulatory subunit 2)
- GYS2 (glycogen synthase 2)
- ZIC5 (Zic family zinc finger 5)
- SPCS2 (signal peptidase complex subunit 2)
- ATCAY (ATCAY kinesin light chain interacting caytaxin)
- ADA2 (adenosine deaminase 2)
- ZBTB33 (zinc finger and BTB domain containing 33)
- PRKCE (protein kinase C epsilon)
- LUC7L (LUC7 like)
- IL6R (interleukin 6 receptor)
- LSM6 (LSM6 homolog, U6 small nuclear RNA and mRNA degradation associated)
- GUCA1A (guanylate cyclase activator 1A)
- MYNN (myoneurin)
- NTAN1 (N-terminal asparagine amidase)
- RUNDC3A (RUN domain containing 3A)
- WNT1 (Wnt family member 1)
- HAL (histidine ammonia-lyase)
- ULBP1 (UL16 binding protein 1)
- CYP3A43 (cytochrome P450 family 3 subfamily A member 43)
- ODC1 (ornithine decarboxylase 1)
- LHX5 (LIM homeobox 5)
- CRYBB1 (crystallin beta B1)
- TATDN2 (TatD DNase domain containing 2)
- IMPACT (impact RWD domain protein)
- SLC25A22 (solute carrier family 25 member 22)
- AWAT2 (acyl-CoA wax alcohol acyltransferase 2)
- TMPO (thymopoietin)
- NEIL2 (nei like DNA glycosylase 2)
- SLC17A4 (solute carrier family 17 member 4)
- ZNF721 (zinc finger protein 721)
- TRIP11 (thyroid hormone receptor interactor 11)
- SGIP1 (SH3GL interacting endocytic adaptor 1)
- SPSB1 (splA/ryanodine receptor domain and SOCS box containing 1)
- INTS6 (integrator complex subunit 6)
- UVRAG (UV radiation resistance associated)
- MSANTD2 (Myb/SANT DNA binding domain containing 2)
- FARS2 (phenylalanyl-tRNA synthetase 2, mitochondrial)
- DNAJC8 (DnaJ heat shock protein family (Hsp40) member C8)
- GTF2A2 (general transcription factor IIA subunit 2)
- EPS15L1 (epidermal growth factor receptor pathway substrate 15 like 1)
- NIN (ninein)
- BCLAF3 (BCLAF1 and THRAP3 family member 3)
- IFNGR1 (interferon gamma receptor 1)
- KRT23 (keratin 23)
- CEPT1 (choline/ethanolamine phosphotransferase 1)
- TBX4 (T-box transcription factor 4)
- GPR183 (G protein-coupled receptor 183)
- OTUB2 (OTU deubiquitinase, ubiquitin aldehyde binding 2)
- FOXD2 (forkhead box D2)
- FGF12 (fibroblast growth factor 12)
- HIPK4 (homeodomain interacting protein kinase 4)
- PCDHGA10 (protocadherin gamma subfamily A, 10)
- RNF24 (ring finger protein 24)
- GPBAR1 (G protein-coupled bile acid receptor 1)
- ARHGAP29 (Rho GTPase activating protein 29)
- AMDHD2 (amidohydrolase domain containing 2)
- KIF5A (kinesin family member 5A)
- ZNF500 (zinc finger protein 500)
- STYX (serine/threonine/tyrosine interacting protein)
- ALDH7A1 (aldehyde dehydrogenase 7 family member A1)
- HCAR2 (hydroxycarboxylic acid receptor 2)
- SLC71A2 (solute carrier family 71 member 2)
- DRAP1 (DR1 associated protein 1)
- R3HDM2 (R3H domain containing 2)
- UBXN6 (UBX domain protein 6)
- AKR1B1 (aldo-keto reductase family 1 member B)
- EDAR (ectodysplasin A receptor)
- MYO3A (myosin IIIA)
- UCN (urocortin)
- ZRANB2 (zinc finger RANBP2-type containing 2)
- AMELX (amelogenin X-linked)
- PDCD1 (programmed cell death 1)
- PRKD3 (protein kinase D3)
- MORF4L1 (mortality factor 4 like 1)
- MMP26 (matrix metallopeptidase 26)
- ZWILCH (zwilch kinetochore protein)
- DNASE1L2 (deoxyribonuclease 1 like 2)
- NDUFB10 (NADH:ubiquinone oxidoreductase subunit B10)
- FIP1L1 (factor interacting with PAPOLA and CPSF1)
- NAPSA (napsin A aspartic peptidase)
- RPS6KA4 (ribosomal protein S6 kinase A4)
- EZH2 (enhancer of zeste 2 polycomb repressive complex 2 subunit)
- EP300 (EP300 lysine acetyltransferase)
- OR2J2 (olfactory receptor family 2 subfamily J member 2)
- GLYR1 (glyoxylate reductase 1 homolog)
- DOP1A (DOP1 leucine zipper like protein A)
- MSH2 (mutS homolog 2)
- ARHGDIB (Rho GDP dissociation inhibitor beta)
- NPHP4 (nephrocystin 4)
- HOMEZ (homeobox and leucine zipper encoding)
- RGS4 (regulator of G protein signaling 4)
- SLC17A2 (solute carrier family 17 member 2)
- ERP44 (endoplasmic reticulum protein 44)
- SEC24B (SEC24 homolog B, COPII component)
- HYOU1 (hypoxia up-regulated 1)
- PTPA (protein phosphatase 2 phosphatase activator)
- PIP5K1C (phosphatidylinositol-4-phosphate 5-kinase type 1 gamma)
- KRT28 (keratin 28)
- PPID (peptidylprolyl isomerase D)
- INHBB (inhibin subunit beta B)
- DGKH (diacylglycerol kinase eta)
- P2RY8 (P2Y receptor family member 8)
- L3MBTL2 (L3MBTL histone methyl-lysine binding protein 2)
- ZNF248 (zinc finger protein 248)
- CABLES1 (Cdk5 and Abl enzyme substrate 1)
- RARB (retinoic acid receptor beta)
- AIPL1 (AIP like 1 HSP90 co-chaperone)
- CSNK1G3 (casein kinase 1 gamma 3)
- NRL (neural retina leucine zipper)
- ITGA4 (integrin subunit alpha 4)
- FBXL19 (F-box and leucine rich repeat protein 19)
- KCNH3 (potassium voltage-gated channel subfamily H member 3)
- SERHL2 (serine hydrolase like 2)
- GPR155 (G protein-coupled receptor 155)
- ARHGAP15 (Rho GTPase activating protein 15)
- PLPPR3 (phospholipid phosphatase related 3)
- REXO2 (RNA exonuclease 2)
